Organism: Caenorhabditis elegans
Source: WormEnrichr library Anatomic Associations WormBase 2018
Set type: genes associated with an anatomical structure

Genes (19):
- acr-15 (Acetylcholine receptor subunit alpha-type acr-15)
- acr-16 (Acetylcholine receptor subunit alpha-type acr-16)
- ceh-24 (Homeobox protein ceh-24)
- cho-1 (High-affinity choline transporter 1)
- dop-2 (Dopamine receptor 2)
- fax-1 (Nuclear hormone receptor family member fax-1)
- glr-5 (GLutamate Receptor family (AMPA))
- grk-2 (G protein-coupled receptor kinase 2)
- inx-12 (Innexin-12)
- inx-9 (Innexin)
- rig-6 (Contactin rig-6)
- syg-1 (Ig-like domain-containing protein;Synaptogenesis protein syg-1)
- tmc-1 (Transmembrane channel-like protein 1)
- unc-17 (Vesicular acetylcholine transporter unc-17)
- unc-36 (Voltage-dependent calcium channel unc-36)
- unc-42 (Homeobox protein unc-42)
- unc-7 (Innexin;Innexin unc-7)
- unc-9 (Innexin;Innexin unc-9)
- vab-8 (Kinesin-like protein vab-8)

Gene set: SIBDL(WBbt:0004981)
